condensed chromosome, centromeric region
Aspergillus nidulans FGSC A4, Gene Ontology annotations

The region of a condensed chromosome that includes the centromere and associated proteins, including the kinetochore. In monocentric chromosomes, this region corresponds to a single area of the chromosome, whereas in holocentric chromosomes, it is evenly distributed along the chromosome.

Identifier: GO:0000779
Synonyms: condensed chromosome, centric region
Parent terms: is a chromosome, centromeric region; part of condensed chromosome
Child terms with annotated genes: kinetochore (48)
Aspect: cellular component
Evidence codes: IBA biological aspect of ancestor; IEA electronic annotation

Genes annotated directly (2):
- ANIA_03451 (condensin subunit YCS4): is active in, IBA
- ANIA_05115 (Cupin domain protein): located in, IEA

Further genes annotated to more specific terms (46):
- ANIA_04996 (uncharacterized protein)
- ANIA_05815 (aurora family serine/threonine-protein kinase)
- ANIA_04835 (uncharacterized protein)
- ANIA_06600 (Mis6 domain protein)
- skpA (SCF ubiquitin ligase subunit skpA)
- ANIA_00696 (coiled-coil domain-containing protein MAD1)
- ANIA_04961 (DASH complex subunit DUO1)
- ANIA_10643 (uncharacterized protein)
- ANIA_08263 (PMF1/NNF1 family protein)
- ANIA_07048 (putative chromosome segregation protein (Pcs1))
- ANIA_09435 (uncharacterized protein)
- ANIA_02686 (DASH complex subunit DAD1)
- spc24
- ANIA_11344 (DASH complex subunit DAD4)
- ANIA_01026 (uncharacterized protein)
- ANIA_08719 (DASH complex subunit HSK3 family protein)
- bimG
- ANIA_02511 (spindle checkpoint protein MAD2)
- ANIA_02886 (protein katA)
- ANIA_00276 (uncharacterized protein)
- ANIA_00143 (DASH complex subunit DAD3 family protein)
- ANIA_04804 (uncharacterized protein)
- ANIA_02439 (protein sldB)
- ANIA_02768 (uncharacterized protein)
- plkA (protein plkA)
- hhtA (histone H3)
- ANIA_01011 (kinetochore subunit FTA4 family protein)
- alpA (protein alpA)
- ANIA_09467 (protein phosphatase 2A regulatory subunit RTS1)
- cdcA (phosphoprotein phosphatase CDC14)
- ANIA_03946 (protein kinase sldA)
- nudE
- ANIA_00715 (survivin)
- ANIA_01398 (DASH complex subunit DAD2)
- ANIA_03710 (DASH complex subunit DAM1)
- ANIA_00960 (MIND complex subunit MTW1)
- ANIA_03187 (Mis12-Mtw1 family protein)
- spt4 (transcription elongation factor SPT4)
- ndc80
- nuf2 (kinetochore-associated Ndc80 complex subunit NUF2)
- ANIA_06554 (histone H3 family protein)
- spc25
- klpA
- ANIA_02927 (serine/threonine/tyrosine protein kinase MPS1)
- ANIA_01977 (Cnl2/NKP2 family protein)
- ANIA_04612 (DASH complex subunit SPC19)
